Compound: PENICILLAMINE
Species: Homo sapiens
Database: DGIdb

Targets (7):
- STS (steroid sulfatase): NCI
- GCG (glucagon): NCI
- SLC2A4 (solute carrier family 2 member 4): NCI
- DDIT3 (DNA damage inducible transcript 3): NCI
- PGD (phosphogluconate dehydrogenase): NCI
- PTH (parathyroid hormone): NCI
- CP (ceruloplasmin): NCI
